# UMP biosynthetic process

Organism: Canis lupus familiaris
Source: Gene Ontology annotations
Aspect: biological process
Evidence codes: IBA biological aspect of ancestor; IEA electronic annotation

The chemical reactions and pathways resulting in the formation of UMP, uridine monophosphate.

Genes annotated directly (1):
- UMPS (uridine monophosphate synthetase): involved in, IBA; IEA

Further genes annotated to more specific terms (5):
CAD, UCKL1, UCK2, UCK1, DHODH

Identifier: GO:0006222
Synonyms: UMP anabolism; UMP biosynthesis; UMP formation; UMP synthesis
Parent terms: is a pyrimidine ribonucleoside monophosphate biosynthetic process; is a pyrimidine ribonucleotide biosynthetic process; is a UMP metabolic process
Child terms with annotated genes: 'de novo' UMP biosynthetic process (3); UMP salvage (3)
